Organism: Bos taurus
Source: Gene Ontology annotations
Aspect: biological process
Evidence codes: IBA biological aspect of ancestor; IEA electronic annotation; ISS sequence or structural similarity

Genes annotated directly (3):
- LOC615277 (acyl-coenzyme A thioesterase THEM4): involved in, IBA
- NAIF1 (nuclear apoptosis inducing factor 1): involved in, IEA
- THEM4 (thioesterase superfamily member 4): involved in, ISS; IBA

Further genes annotated to more specific terms (8):
NOL3, STPG1, ATF2, BNIP3, BLOC1S2, RHOT1, RHOT2, VDAC2

GO term: regulation of mitochondrial membrane permeability involved in apoptotic process
Any regulation of mitochondrial membrane permeability that is involved in apoptotic process.
Identifier: GO:1902108
Synonyms: regulation of mitochondrial membrane permeability involved in apoptotic cell death; regulation of mitochondrial membrane permeability involved in apoptotic programmed cell death; regulation of mitochondrial membrane permeability involved in programmed cell death by apoptosis; regulation of transport across mitochondrial membrane involved in apoptotic cell death; regulation of transport across mitochondrial membrane involved in apoptotic process; regulation of transport across mitochondrial membrane involved in apoptotic programmed cell death
Parent terms: is a apoptotic mitochondrial changes; is a regulation of mitochondrial membrane permeability
Child terms with annotated genes: negative regulation of mitochondrial membrane permeability involved in apoptotic process (1); positive regulation of mitochondrial membrane permeability involved in apoptotic process (7)
